Transcription factor: BHLHE40 (basic helix-loop-helix family member e40) (part 1 of 6)
Species: Homo sapiens
Database: UniBind robust binding sites
Method: ChIP-seq peaks with a well-placed motif match, within 1000 bases of a transcription start site; from most of the collection's experiments

Genes with a site, most supported first (17189):
HES4 ISG15 ENO1 ENO1-AS1 SLC25A33 DFFA MTHFR CLCN6 ENSG00000235084 ENSG00000237301 FAM131C ZBTB40 SRRM1 STMN1 MIR3917 PAFAH2 DHDDS HMGN2 TENT5B DNAJC8 AL109945.1 RBBP4 TSLIG1 S100PBP YARS1
MRPS15 UTP11 RRAGC RRAGC-DT SCMH1 AC093151.8 ZMYND12 PPCS YBX1 ENSG00000285728 PTPRF CCDC24 ZFYVE9 COA7 NDC1 MRPL37 CYB5R5 USP24 C1orf52 GTF2B AL356488.2 SCARNA2 CIMAP3 DDX20 LOC101928718
SLC16A1 ENSG00000226419 POLR3C RNF115 TXNIP SETDB1 UBAP2L LTAP1 UBE2Q1 ARHGEF2 MIR9-1HG ENSG00000289593 PRRC2C CACYBP LOC105371622 KLHL12 PPFIA4 SNRPE RAB29 AC119673.1 RCOR3 AC092803.1 AC092803.4 BATF3 BROX
AIDA TP53BP2 ENSG00000288999 WDR26 COQ8A IBA57 RAB4A RAB4A-AS1 ENSG00000289057 TOMM20 ZNF669 ENSG00000286747 GDI2 AL596094.1 USP6NL USP6NL-AS1 FAM107B SKIDA1 AL358780.1 ENKUR THNSL1 ACBD5 ARHGAP12 EPC1 EPC1-AS1
ENSG00000233825 CREM AL392046.1 HNRNPF MARCHF8 MAPK8 CISD1 NRBF2 SIRT1 CCAR1 VPS26A PSAP MICU1 ADK ENSG00000272692 AC010997.5 PTEN TNKS2 TNKS2-DT NOC3L TM9SF3 MMS19 UBTD1 AVPI1 HPS1
HPS1-AS1 ENSG00000289758 ERLIN1 SLC68A1 TRIM8 MXI1 CACUL1 BNIP3 LRRC56 GATD1 GATD1-DT AP2A2 SLC67A1 WEE1 HPS5 GTF2H1 ZDHHC13 PRMT3 NAT10 CRY2 AC116021.1 MTCH2 RTN4RL2 SLC43A1 LPXN
ZFP91 ENSG00000255073 CCDC86 AP000777.2 RAB3IL1 RCOR2 NAA40 MACROD1 RPS6KA4 ARL2 ARL2-SNX15 SLC25A45 NEAT1 ENSG00000278144 ENSG00000290057 ENSG00000279243 AP000769.6 MALAT1 KAT5 PC RAD9A LAMTOR1 UCP2 AP003717.4 DGAT2
DGAT2-DT UVRAG ENSG00000255507 PICALM YAP1 YAP1-DT USP28 SIK3 AP000936.1 TBCEL ITFG2-AS1 ITFG2 ENSG00000258325 LTBR GABARAPL1 CDKN1B AC087239.1 ENSG00000289928 DENND5B SLC2A13 SLC38A2 SLC38A2-AS1 ACVR1B MAP3K12 BLOC1S1
ENSG00000258311 ESYT1 AC034102.6 NEMP1 NAB2 STAT6 CDK4 TBC1D30 GNS ENSG00000288591 RAB21 TBC1D15 ATP2B1 ATP2B1-AS1 SOCS2 SOCS2-AS1 GAS2L3 UQCC6 ALDH1L2 WASHC4 CRY1 AC078929.1 ATXN2 ATXN2-AS MAPKAPK5
MAPKAPK5-AS1 ENSG00000292259 ERP29 TMEM116 SPRING1 RNFT2 SPPL3 ENSG00000286493 ENSG00000286586 DENR AC027290.1 SBNO1 SBNO1-AS1 MIR8072 RILPL2 ZNF84 ZNF84-DT MIPEP PCOTH LNX2 ENSG00000186184 HSPH1 NUFIP1 GPALPP1 FNDC3A
RCBTB1 KPNA3 AL136301.1 OBI1 DNAJC3 DNAJC3-DT ARGLU1 ENSG00000272274 ING1 F10-AS2 LAMP1 CHAMP1 PIP4P1 PNP SUPT16H LOC107984643 IPO4 AL136295.17 SRP54 ENSG00000258704 PPP2R3C PRORP ENSG00000258790 FBXO33 LOC105370460
GMFB HIF1A ENSG00000258777 MAX FUT8 ENSG00000276116 ATP6V1D EIF2S1 TMED10 AL691403.2 AF111167.1 ENSG00000289340 DGLUCY TRMT61A ENSG00000260285 ENSG00000279140 SERF2 GALK2 TRPM7 LOC128092252 MAPK6 MAPK6-DT VPS13C ENSG00000259251 USP3
C15orf61 IQCH-AS1 MYO9A SENP8 HEXA HEXA-AS1 ENSG00000260729 NPTN CLK3 AC100835.1 PRMT2IP IMP3 AC105020.6 AEN NR2F2 MIR1469 ARRDC4 MRPL28 NME4 CLCN7 MRPS34 EME2 ABCA3 ABCA17P AMDHD2
CEMP1 MIR3178 ZNF263 IFT38 HMOX2 NMRAL1 ALG1 NAGPA SMG1 ENSG00000260352 EEF2K USP31 GGA2 CLN3 ENSG00000261832 SPNS1 ENSG00000261067 ENSG00000291188 CD2BP2 ENSG00000260219 SEPHS2 PHKG2 CHD9 HERPUD1 SLC38A7
PDP2 E2F4 WWP2 PDPR VAC14 CMTR2 LOC102723786 ATXN1L DHODH AC009053.2 PDPR2P CFDP1 AC009163.7 HSDL1 DNAAF1 ZC3H18 ENSG00000289151 GALNS TRAPPC2L CDH15 MC1R YWHAE WDR81 RN7SL774P SPNS2
ENSG00000229782 RABEP1 NUP88 RPAIN ENSG00000215067 RNASEK DVL2 GABARAP ENSG00000279641 EIF4A1 ENSG00000264772 ENSG00000288748 ENSG00000288929 PER1 SNORD118 CFAP52 STX8 PLD6 SACK1G AKAP10 LINC03146 TLCD1 DHRS13 MYO18A CRLF3
LRRC37B ENSG00000264300 CDK5R1 AATF SYNRG AC243585.2 MIEN1 CASC3 RARA ENSG00000287644 NAGLU ENSG00000266929 EZH1 PSME3 VAT1 BRCA1 NBR1 ENSG00000267002 ENSG00000267340 G6PC3 ENSG00000228782 ENSG00000291120 IGF2BP1 AC091133.3 PHB1
PDK2 RSAD1 TRIM25 AC015912.3 CLTC AC091271.1 VMP1 PTRH2 USP32 CYB561 LRRC37A3 GNA13 AXIN2 BPTF KPNA2 AMZ2 AC005332.4 ENSG00000290793 NT5C ENSG00000279035 ACOX1 TEN1 TEN1-CDK3 SPHK1 MFSD11
SRSF2 TNRC6C USP36 AC116025.2 GAA EIF4A3 ENSG00000279259 BAHCC1 MCRIP1 ARHGDIA MAFG MILIP ASPSCR1 FN3KRP ENSG00000263063 ANKRD12 NDUFV2-AS1 AFG3L2 RNMT MIMS1 RMC1 TRAPPC8 AC009831.1 RNF138 ENSG00000265008
PIAS2 KATNAL2 SMAD2 CTIF TXNL1 PHLPP1 BSG ENSG00000267751 FAM174C DAZAP1 MEX3D KLF16 AC012615.1 TIMM13 TLE6 TICAM1 CATSPERD LONP1 NDUFA11 VMAC ENSG00000267314 ENSG00000267740 MLLT1 KHSRP ICAM5
ICAM4-AS1 ILF3 ILF3-DT DNM2 MIR638 TNPO2 GET3 RAD23A STX10 IER2 DDX39A PKN1 TMEM38A SMIM7 ENSG00000268790 MVB12A AC010319.3 IFI30 SUGP2 ARMC6 ZNF507 DPY19L3 DPY19L3-DT PEPD AC010504.1
WDR62 THAP8 AC092295.1 ZNF260 HNRNPL PLEKHG2 PLD3 C19orf47 EGLN2 HNRNPUL1 EXOSC5 BCKDHA DEDD2 ZNF526 SMG9 ZNF296 ENSG00000279407 SYMPK ZC3H4 SAE1 BBC3 LOC124904731 NAPA DBP BAX
POLD1 PRKCG SYT5 UBE2S EPN1 AC008735.2 RNASEH1 RNASEH1-DT ENSG00000286905 YWHAQ KLF11 ODC1 ENSG00000257135 PUM2 HS1BP3 LDAH SLC35F6 MPV17 YPEL5 ATL2 SRBD1 TTC7A MCFD2 PNO1 DNAAF10
ANXA4 TET3 AC073046.1 WDR54 ENSG00000159239 C2orf81 LBX2 LBX2-AS1 POLE4 REV1 ZC3H6 DDX18 ARHGEF4 ARHGEF4-AS1 FAM168B RIF1 WDSUB1 METTL5 DLX2 DLX2-DT CDCA7 LOC100289479 OLA1 SF3B1 MARS2
SPATS2L CYP20A1 ENSG00000289294 CCNYL1 PIKFYVE TNS1 CNPPD1 RETREG2 ABCB6 ACSL3 PTMA UBE2F UBE2F-SCLY PER2 ENSG00000283635 ING5 D2HGDH AC114730.1 NRSN2-AS1 NRSN2 TRIB3 TBC1D20 ADISSP ESF1 NDUFAF5
KAT14 PET117 DTD1 LINC01431 GZF1 OSER1 OSER1-DT CTSA NEURL2 SLC35H1 LOC124904917 ARFGEF2 CEBPB CEBPB-AS1 AURKA CSTF1 LSM14B ENSG00000289236 AL357033.3 TCFL5 YTHDF1 TPD52L2 ENSG00000268858 ENSG00000290226 UCKL1
VPS26C AP001412.1 DYRK1A AP001437.1 AP001437.2 ZNF295-AS1 ZBTB21 PDXK LSS MCM3AP-AS1 YDJC MAPK1 GUSBP11 ENSG00000290440 HPS4 SRRD PES1 PATZ1 ENSG00000213888 FOXRED2 PDXP-DT PDXP ADSL ENSG00000284431 TEF
ACO2 PHF5A CENPM TTLL12 NUP50 NUP50-DT BHLHE40 CAPN7 COL6A4P1 TBC1D5 LOC105376975 NKIRAS1 NR1D2 CMC1 DYNC1LI1 PDCD6IP PDCD6IP-DT MLH1 EPM2AIP1 LZTFL1 AC099782.2 PTPN23 PTPN23-DT SCAP CELSR3
ENSG00000228350 WDR6 USP4 IP6K1 IFRD2 RASSF1 RASSF1-AS1 TEX264 LOC124906237 NISCH ABHD6 SLC25A26 EOGT ENSG00000244513 SLC35A5 ATG3 ZDHHC23 AC128687.2 LRRC58 BTNL12P HSPBAP1 LOC105374088 KLF15 TPRA1 MCM2
RAB7A ACAD9 ACAD9-DT ASTE1 NEK11 CDV3 ANAPC13 CEP63 ENSG00000288700 SLC25A36 U2SURP U2SURP-AS1 GYG1 HPS3 MFSD1 AC080013.5 SKIL EIF5A2 AC061708.1 USP13 YEATS2 EIF4G1 ENSG00000289385 UVSSA SLBP
NOP14 GRK4 AC097381.3 CPEB2 CPEB2-DT CC2D2A PDS5A GUF1 DCK HNRNPD ENSG00000272677 HNRNPDL ENOPH1 LIN54 HELQ MRPS18C HERC5 H2AZ1 ENSG00000245322 UBE2D3 CISD2 CAMK2D ARLN SPRY1 ANKRD50
PGRMC2 HPF1 IRF2 IRF2-DT AC099343.4 LRP2BP ANKRD37 UFSP2 CFAP96 AHRR SUB1 RIMOC1 ZBTB35 AK6 RAD17 TAF9 JMY TENT2 ARSK SKIC3 RFESD RHOBTB3 SLC25A46 ATG12 AP3S1
SRFBP1 SNX2 FNIP1 ENSG00000273217 RAD50 CDKL3 UBE2B ENSG00000273345 JADE2 MACROH2A1 AC026691.1 ENSG00000280987 SNHG4 GNPDA1 YIPF5 KCTD16 IRGM SLC36A1 LARP1 MAT2B CREBRF BOD1 RNF44 PRR7 ENSG00000246334
CANX PAK1IP1 C6orf52 E2F3 ZSCAN9 ABCF1 ENSG00000290047 MRPS18B PPP1R10 TUBB KIFC1 CUTA UQCC2 MTCH1 LRFN2 USP49 CNPY3 ENSG00000287825 KLHDC3 MEA1 SLC29A1 GCLC B3GAT2 SNX14 SYNCRIP
ENSG00000271793 SNHG5 ZNF292 LOC124901355 ENSG00000287044 RPF2 REV3L TRAF3IP2-AS1 DCBLD1 HSF2 SLC18B1 TNFAIP3 ENSG00000237499 CITED2 LTV1 ZC3H12D MTHFD1L CNKSR3 LOC101928868 ENSG00000288520 TFB1M TMEM181 TCP1 IGF2R GET4
LFNG AP5Z1 AIMP2 PMS2 COXFA4 AC007029.1 SNX13 ENSG00000279048 IGF2BP3 CCDC126 HIBADH ZNRF2 PPIA TMEM120A SLC25A13 LAMTOR4 ENSG00000288976 ZCWPW1 MEPCE SERPINE1 FAM185A AC105052.5 ENSG00000228393 PUS7 NAMPT
NAMPT-AS1 MET RBM28 RNU7-27P AHCYL2 NRF1 AC078846.1 LINC-PINT REPIN1 SLC4A2 LOC128092247 AGPAT5 ENSG00000249898 ERI1 NUDT18 SLC25A37 ERLIN2 LOC102723701 RAB11FIP1 NSD3 AC087623.2 AP3M2 AC103724.3 SLC20A2 SMIM19
UBE2V2 ATP6V1H PDP1 MIR378D2HG MIR378D2 NDUFAF6 TP53INP1 PLEKHF2 KLF10 ENSG00000253669 ATP6V1C1 AP003550.1 EIF3E EMC2 EIF3H AC083843.2 ENSG00000289405 MROH5 LOC124902031 ZNF696 PLEC ZFTRAF1 AC084125.1 SLC33A2 ZNF252P-AS1
ZNF252P KDM4C PLIN2 NFX1 ATOSB RMRP TRPM3 VPS13A VPS13A-AS1 AGTPBP1 MIRLET7A1HG AOPEP AL157936.1 ZNF367 AL133477.2 HABP4 TSTD2 NCBP1 TRMO AL499604.1 TEX10 RNF20 PGAP4 EPB41L4B TXN
DYNC2I2 SET ZER1 TBC1D13 NUP188 DOLK NTMT1 FUBP3 RALGDS SURF6 REXO4 CACFD1 QSOX2 DNLZ UAP1L1 TUBB4B GTPBP6 SLC25A6 TBL1X MOSPD2 FANCB CLTRN ENSG00000285602 CA5BP1 ENSG00000238123
BCOR USP9X DDX3X MAGED2 SNX12 PGK1 ATP7A ENSG00000248503 TCEAL4 ENSG00000225046 PLEKHN1 ACAP3 GNB1 KCNAB2 PER3 ENSG00000288927 AC254633.1 DNAJC16 CPLANE2 SH2D5 AL663074.1 TMEM222 STX12 AL020997.2 FABP3
ADGRB2 MEAF6 SNIP1 AIRIM INPP5B AKIRIN1 PABPC4 LOC130932201 PPIH EIF2B3 TMEM69 MYSM1 ST6GALNAC3 ZZZ3 PKN2-AS1 PKN2 AMIGO1 TRIM33 RNVU1-22 OTUD7B CIART ENSG00000289041 PIP5K1A ZNF687 ZNF687-AS1
RFX5 RFX5-AS1 SNX27 S100A6 DENND4B ENSG00000289935 ARHGEF2-AS2 LMNA PPOX ENSG00000290115 TADA1 TOR3A STX6 CDC73 DDX59 DDX59-AS1 ZC3H11A ZBED6 NUAK2 SLC41A1 ENSG00000286619 CD55 KCNH1 ENSG00000234233 TRAF5
SMYD2 RAB3GAP2 PSEN2 GALNT2 TBCE LOC124904559 B3GALNT2 HNRNPU BX323046.1 DRC8 DCLRE1C PDSS1 SELENOOLP ENSG00000279212 ZNF33B LOC105378268 ENSG00000230555 WASHC2C ENSG00000290460 WASHC2A WASHC2EP CCDC6 RHOBTB1 LOC107984236 SLC25A16
SUPV3L1 PALD1 KAT6B COMTD1 PPIF SHLD2 GLUD1 PCGF5 FRA10AC1 ENTPD1-AS1 CNNM1 KAZALD1 GSTO2 PDCD4 ENSG00000203497 RAB11FIP2 CASC2 NANOS1 LINC03036 SEC23IP NSMCE4A TACC2 FAM53B STK32C ENSG00000289568
RNH1 LOC124906938 SLC25A22 POLR2L TSPAN4 CTSD AC068580.1 ENSG00000250644 LINC02709 MICAL2 PIK3C2A NCR3LG1 AC124798.2 LDHA SPTY2D1 FJX1 TRIM44 MADD HNRNPUL2 HNRNPUL2-BSCL2 SLC3A2 CHRM1 FKBP2 LOC114841035 ESRRA
PRDX5 TRMT112 BATF2 MRPL49 FAU POLA2 ENSG00000285816 AP000944.6 ENSG00000289883 FOSL1 TBX10 LTO1 CTTN ENSG00000246889 RNF121 XNDC1N XNDC1N-ZNF705EP-ALG1L9P AP002761.4 PAAF1 COA4 PGM2L1 AP001085.1 MIR548AL TSKU TSKU-AS1
NDUFC2 NDUFC2-KCTD14 GAB2 PANX1 TMEM123 SLC35F2 RAB39A CUL5 AP003307.1 DDX10 USP2-AS1 USP2 ENSG00000255045 ENSG00000149557 STT3A GAPDH COPS7A ENSG00000288814 U47924.1 M6PR GPRC5D-AS1 ATF7IP ENSG00000244573 ENSG00000290040 BHLHE41
PLEKHA8P1 ANO6 SLC38A4-AS1 DDN DDN-AS1 LMBR1L PRPF40B NCKAP5L BCDIN3D-AS1 AQP6 COX14 AC074032.1 DIP2B NR4A1 EIF4B HOXC13 HOXC13-AS CBX5 HNRNPA1 ENSG00000289154 ENSG00000144785 CNPY2 STAT2 SPRYD4 PTGES3
R3HDM2 R3HDM2-DT DDIT3 MBD6 PIP4K2C HMGA2 RAB3IP THAP2 OSBPL8 ENSG00000257526 VEZT FGD6 UTP20 TDG ENSG00000288744 HCFC2 GLT8D2 TXNRD1 ISCU MYL2 SH2B3 ALDH2 PTPN11 DDX54 RITA1
PLBD2 SIRT4 MLEC PSMD9 ENSG00000256950 AC069503.4 STX2 AC137590.2 EP400P1 ZNF26 ZNF891 ZNF10 ENSG00000256825 MIPEPP3 LOC101928764 KATNAL1 SLC25A15 SLC25A30 ENSG00000251015 PHF11 DLEU2 AL137060.3 GPC6 AL354811.1 ENSG00000289878
TM9SF2 ENSG00000203441 TPP2 CARS2 CDC16 METTL17 NRL CHMP4A ENSG00000254692 CFL2 CNIH1 PCNX4 PCNX4-DT PPM1A WDR89 LOC105370532 ENSG00000289626 ACTN1 BBOF1 ENTPD5 ALDH6A1 LIN52 FOS CIPC ENSG00000259164
AC007375.3 GTF2A1 GTF2A1-AS1 PTPN21 CCDC88C CCDC88C-DT CCDC85C AL160313.1 TEDC1 CCDC32 STARD9 ZNF280D LINC03065 ADAM10 ENSG00000286897 MINDY2 MINDY2-DT SPG21 IGDCC3 PIAS1 PAQR5 PAQR5-DT PPCDC ENSG00000260483 SNUPN
ENSG00000260235 CTSH MEX3B RPS17 ENSG00000284803 ENSG00000278013 CPEB1 CPEB1-AS1 UBE2Q2P1 LINC00933 ENSG00000286505 ISG20 ABHD2 AC013565.3 FANCI RCCD1 ENSG00000258384 LINC02348 TM2D3 ENSG00000289028 METTL26 MCRIP2 ANTKMT TSR3 GNPTG
UNKL-AS1 TRAF7 SNORD60 SNHG19 ENSG00000281010 TBC1D24 KREMEN2 CDIP1 UBN1 GLYR1 CARHSP1 HAPSTR1 SNN MRTFB ABCA15P ENSG00000291073 ENSG00000258186 XPO6 MAZ AC009133.2 ENSG00000280607 PAGR1 HIRIP3 INO80E MAPK3
STX4 VKORC1 ENSG00000255439 ENSG00000280160 KIFC3 PLEKHG4 CTCF LOC100505942 NQO1 NQO1-DT ENSG00000260156 MPHOSPH6 ENSG00000261029 OSGIN1 KIAA0513 ENSG00000289551 FBXO31 MAP1LC3B ZCCHC14 ZCCHC14-DT ZFPM1 MVD SNAI3-AS1 SNAI3 PIEZO1
ANKRD11 CDK10 LINC02166 GLOD4 MRM3 PITPNA CLUH AC005696.1 CAMKK1 CHRNE RNF167 SLC25A11 CAMTA2 AC004771.3 ENSG00000262678 DHX33 ENSG00000262099 GPS2 CYB5D1 NAA38 ENSG00000280046 RNF227 ALOXE3 HES7 TTC19
ZSWIM7 SNHG29 ENSG00000277108 B9D1 AC124066.1 MAPK7 WSB1 MIR4522 C17orf75 PIGW MYO19 MRPL45 EPOP PCGF2 THRA NR1D1 RAB5C ENSG00000267261 ENSG00000267658 GHDC RPL27 ENSG00000261514 CCDC43 ENSG00000279879 KIF18B
ENSG00000267334 ENSG00000233483 ENSG00000267278 ENSG00000291175 ENSG00000264070 SP6 CDK5RAP3 DLX4 ABCC3 HLF SMG8 DHX40 BCAS3 TANC2 AC005972.3 TCAM1P HELZ ENSG00000266473 AC007448.5 GPRC5C H3-3B RNF157 SEC14L1 SNHG20 SCARNA16
MIR6516 ENSG00000267737 ENSG00000280351 ACTG1 SLC25A10 P4HB PCYT2 DCXR DCXR-DT TBCD LPIN2 TGIF1 MTCL1 IMPA2 CABLES1 OSBPL1A MAPRE2 INO80C ENSG00000267140 ENSG00000289891 ELP2 SLC39A6 ENSG00000288917 MBD1 MEX3C
NEDD4L PTBP1 ATP5F1D CIRBP NDUFS7 ADAT3 SCAMP4 DOT1L ZNF57 DAPK3 PIAS4 AC011498.1 HDGFL2 DPP9 MAP2K7 AC010336.1 AC022146.2 ENSG00000167774 RPS28 NDUFA7 MRPL4 ENSG00000167807 FDX2 KEAP1 PRKCSH
ODAD3 MIR1199 HACL2 UBA52 RFXANK BORCS8 URI1 ANKRD27 RGS9BP ZNF181 AC020910.5 ENSG00000289845 TBCB POLR2I ENSG00000279504 ZFP30 MAP4K1 EIF3K ECH1 SIRT2 NFKBIB SUPT5H AKT2 SERTAD3 BLVRB
SPTBN4 AXL RABAC1 ERF RELB TRAPPC6A BLOC1S3 EML2-AS1 ENSG00000267395 DACT3 DACT3-AS1 DHX34 ENSG00000288827 SYNGR4 TMEM143 GRWD1 LMTK3 FTL C19orf73 PPFIA3 AC011450.1 FCGRT PPP1R12C U2AF2 CHMP2A
ID2 KIDINS220 E2F6 LAPTM4A ENSG00000223734 KHK ZNF513 ZNF512 ENSG00000259080 BIRC6 PREPL CAMKMT MSH6 RTN4 CCDC88A PPP4R3B PPP4R3B-DT SERTAD2 GFPT1 PCBP1-AS1 PCBP1 PCGF1 GCFC2 AC005034.6 KDM3A
EIF2AK3 RPIA STARD7 ENSG00000204685 BCL2L11 TMEM87B AC093675.1 SLC20A1 ENSG00000237753 TMEM185B VMA22 IMP4 PLEKHB2 ZEB2 ENSG00000273537 ENSG00000277444 ORC4 MBD5 CD302 AC009961.4 TLK1 PDK1 ENSG00000225205 AC010894.3 LNPK
ZC3H15 INPP1 GLS AC005540.1 STAT1 MYO1B MYO1B-AS1 CASP8 FAM117B KANSL1L AC006994.2 PNKD USP37 CNOT9 IRS1 AC010735.2 RHBDD1 ENSG00000290086 LINC00471 COPS7B EIF4E2 TIGD1 MIR5001 GIGYF2 HDAC4
HDAC4-AS1 ANKMY1 DUSP28 ENSG00000233806 ZCCHC3 ATRN DSTN ENTPD6 TTLL9 CBFA2T2 E2F1 MTCL2 FITM2 RNU6-563P B4GALT5 RIPOR3-AS1 STX16 STX16-NPEPL1 USP25 SCAF4 DOP1B AP001432.1 ETS2 CSTB SLC19A1
HIRA ARVCF TANGO2 TRMT2A RANBP1 SNAP29 PI4KA AIFM3 YPEL1 KIAA1671 ZNRF3 MORC2 TUG1 SMTN TOM1 AL008635.1 EIF3D MPST GCAT CBX6 PDGFB SLC25A17 MAPK12 BHLHE40-AS1 THUMPD3-AS1
RPUSD3 TATDN2 ENSG00000289763 ANKRD28 AC090945.1 RAB5A EFHB SGO1 ENSG00000231304 NGLY1 OXSM UBP1 OXSR1 SLC25A38 AC104850.2 LIMD1 PFKFB4 DOCK3 MIR4787 PARP3 RRP9 SPCS1 CHDH IL17RB ARHGEF3
SLMAP PDHB GBE1 TMEM45A ZBTB11 ZBTB11-AS1 RABL3 GTF2E1 DNAJC13 RASA2 ATP1B3 PFN2 LEKR1 CCNL1 PRKCI RPL22L1 TBL1XR1 ENSG00000272721 AC131235.3 ALG3 EEF1AKMT4 EEF1AKMT4-ECE2 CLCN2 POLR2H ST6GAL1
XXYLT1 SLC26A1 CTBP1 CTBP1-DT MAEA NELFA RNF4 SH3BP2 SLC75A1 ENSG00000249673 MRFAP1 QDPR MED28 MED28-DT FAM184B LCORL PI4K2B NFXL1 TEC EXOC1 PAICS PPAT YTHDC1 RUFY3 RCHY1
THAP6 CCNG2 BMP2K BMP2K-DT ENSG00000284516 HPSE NUDT9 HERC3 TIGD2 SLC9B2 CENPE TET2 ENSG00000288913 PRSS12 SEC24D MFSD8 ABHD18 ENSG00000288785 MGST2 SH3D19 TMEM192 TENT4A MTMR12 RAD1 BRIX1
HMGCS1 ADAMTS6 MCCC2 FOXD1 AGGF1 ENSG00000285000 WDR41 MTX3 PAM NREP ZNF608 LYRM7 ENSG00000279584 SHROOM1 AFF4 AFF4-DT ZCCHC10 ENSG00000287054 HSPA4 ENSG00000279691 AC113410.4 AC010307.3 SEC24A SAR1B TGFBI
HSPA9 SIL1 PAIP2 PURA CYSTM1 ANKHD1 ANKHD1-DT ANKHD1-EIF4EBP3 NR3C1 HMGXB3 TIGD6 DCTN4 IL12B ENSG00000249738 ENSG00000288615 LINC01366 NPM1 DUSP1 LOC105377730 BNIP1 ENSG00000253172 UIMC1 MXD3 RNF130 LINC01962
MIR4638 SSR1 TMEM14B TMEM14B-DT ENSG00000272162 MCUR1 ALDH5A1 H2BC8 H2AC8 ZKSCAN8 PRR3 GNL1 C2 ZBTB12 ATF6B SNRPC CDKN1A DINOL DNPH1 ZNF318 ENSG00000287055 LOC124901321 SLC35B2 DST PHF3
COX7A2 TENT5A LIN28B OSTM1 AFG1L CD164 AL359711.2 SLC60A2 SLC60A2-DT PKIB RNF146 ABRACL AIG1 SERAC1 GTF2H5 GPER1 MAFK SNX8 AC072054.1 ACTB DAGLB C1GALT1 ARL4A ANKMY2 AHR
LOC101927609 ENSG00000283321 CDCA7L ENSG00000288962 EEPD1 UBE2D4 POLD2 HUS1 GUSB RABGEF1P1 CLDN3 EIF4H POR MIR4651 CDK6 CDK6-AS1 SDHAF3 ASNS ZNF394 GIGYF1 VGF CUX1 ORAI2 DNAJB9 THAP5
CUL1 AC005229.4 CLN8 CLN8-AS1 KBTBD11-OT1 MFHAS1 LONRF1 SORBS3 LINC03042 KAT6A FNTA MCM4 PRKDC HEY1 LINC01607 ZBTB10 Y_RNA CFAP418 CFAP418-AS1 RNF19A PABPC1 UBR5 SLC25A32 DCAF13 ENSG00000251003
CYRIB ENSG00000253720 ZFAT TRAPPC9 CHRAC1 TSNARE1 AC134682.1 LY6K PYCR3 PUF60 ENSG00000287222 HGH1 MROH1 CPSF1 AC233992.3 BRD10 MIR4665 LINC02851 LURAP1L-AS1 UBE2R2 UBAP2 ENSG00000288949 ENSG00000232983 GALT ENSG00000258728
PHF24 CCDC107 SLC25A51 ENSG00000289159 UBQLN1 UBQLN1-AS1 KIF27 SECISBP2 GADD45G ENSG00000285907 CENPP NOL8 ZNF782 TRIM14 CORO2A SNX30 SNX30-DT FKBP15 SLC31A1 STOM LOC102723324 RBM18 MRRF NEK6 MIR181A2HG
NR6A1 GOLGA1 AL161731.1 SLC25A25 MIGA2 LOC124900275 ABL1 SNHG7 SSNA1 ANAPC2 PNPLA7 PIR EIF2S3 SYN1 FTSJ1 EBP ENSG00000286268 FAM156A RRAGB SPIN4 LINC01278 ZMYM3 NONO GLA HNRNPH2
ARMCX6 AL035427.1 AL035427.2 TCEAL8 TCEAL1 SLC25A5 SLC25A5-AS1 STEEP1 THOC2 FMR1 FMR1-AS1 ENSG00000274086 IKBKG DKC1 ENSG00000272438 C1orf159 SDF4 B3GALT6 PUSL1 DVL1 CCNL2 MRPL20-AS1 MRPL20 ATAD3B FNDC10
ENSG00000286989 MIB2 AL691432.2 GNB1-DT PANK4 TNFRSF14 MEGF6 TPRG1L AL513320.1 LRRC47 ACOT7 AL031848.2 ZBTB48 CAMTA1 ENSG00000237436 H6PD LINC02606 TMEM201 AL357140.4 UBE4B KIF1B PGD CENPS CENPS-CORT AL139424.1
EXOSC10 ENSG00000230337 FBXO6 AGTRAP KAZN PLEKHM2 NECAP2 CROCCP3 UBR4 EMC1-AS1 MRTO4 EMC1 CAPZB ENSG00000158747 MICOS10 MICOS10-DT ENSG00000270136 TMCO4 PINK1 MIR6084 DDOST HP1BP3 RAP1GAP USP48 HSPG2
CDC42 ENSG00000285752 KDM1A TEX46 HNRNPR ID3 GALE HMGCL SRSF10 MYOM3 ENSG00000284657 RHCE MACO1 PAQR7 ZNF593 C1orf232 CEP85 UBXN11 AL445490.1 FAM76A AL020997.5 PHACTR4 RCC1 TAF12 AL009181.1
SRSF4 PTPRU PUM1 COL16A1 SPOCD1 KHDRBS1 TXLNA RNF19B AK2 PHC2 ENSG00000233246 ZSCAN20 SMIM12 ZMYM6 ZMYM1 ENSG00000271741 ZMYM4 PSMB2 TRAPPC3 MAP7D1 THRAP3 LSM10 NDUFS5 LINC02811 TRIT1
MYCL CAP1 PPT1 RLF ZFP69B ZFP69B-DT SLC2A1 SLC2A1-DT EBNA1BP2 CFAP57 MIR6733 ELOVL1 ENSG00000288772 IPO13 ENSG00000288573 DPH2 ATP6V0B ENSG00000285649 B4GALT2 SLC6A9 LOC107984948 TMEM53 ARMH1 RPS8 AL592166.1
SNORD55 SNORD46 PLK3 DYNLT4 BTBD19 ENSG00000290041 LINC01144 MMACHC CCDC163 MAST2 NSUN4 FAAH MOB3C LINC00853 ENSG00000225506 CDKN2C FAF1 ENSG00000290102 KTI12 AL445685.1 ENSG00000285839 CC2D1B AL513218.2 ZYG11A IFT25
LRRC42 SSBP3 PARS2 JUN USP1 FOXD3 FOXD3-AS1 JAK1 SERBP1 DEPDC1 DEPDC1-AS1 SRSF11 AL353771.1 SSX2IP SYDE2 ZNHIT6 KYAT3 RBMXL1 LRRC8B LRRC8D ENSG00000272931 ZNF326 ENSG00000228175 TGFBR3 RPAP2
GLMN EVI5 RPL5 DIPK1A DNTTIP2 ABCD3 AC118469.2 PTBP2 SLC71A1 ENSG00000288826 TRMT13 SASS6 DBT ENSG00000230287 CDC14A EXTL2 AC104506.1 STXBP3 GPSM2 CLCC1 SARS1 PSRC1 PSMA5 SYPL2 RBM15
RBM15-AS1 LAMTOR5 LAMTOR5-AS1 CEPT1 DRAM2 INKA2 INKA2-AS1 WNT2B RSBN1 AL137856.1 NRAS CSDE1 SIKE1 VANGL1 TTF2 MAN1A2 RNVU1-2A HJV RNVU1-6 ENSG00000233396 AC239799.2 ANP32E RNU2-17P MRPS21 PRPF3
THEM4 ENSG00000238279 S100A14 INTS3 MIR6737 SLC39A1 CREB3L4 AL358472.3 AQP10 IL6R IL6R-AS1 ADAR PMVK AL451085.1 PYGO2 ENSG00000271380 SHC1 CKS1B EFNA4 EFNA4-EFNA3 SLC50A1 DPM3 TRIM46 KRTCAP2 THBS3-AS1
MIR92B SCAMP3 CLK2 RUSC1 RUSC1-AS1 ARHGEF2-AS1 MEX3A GLMP NAXE GPATCH4 METTL25B ISG20L2 HDGF ARHGEF11 ETV3 TAGLN2 IGSF9 PIGM SDHC ENSG00000289141 AL592295.4 AL592295.5 UAP1 ENSG00000259788 MGST3
POGK MAEL ILDR2 POU2F1 CD247 SFT2D2 PRDX6 PRDX6-AS1 ZBTB37 GAS5 RABGAP1L RABGAP1L-DT COP1 ENSG00000236021 RASAL2 RASAL2-AS1 SOAT1 ENSG00000230124 LINC01686 NPL RGL1 ARPC5 TSEN15 IVNS1ABP ENSG00000273004
RO60 UCHL5 INAVA TMEM9 CSRP1 CSRP1-AS1 ENSG00000228288 AC098934.4 TMEM183A LINC01353 DSTYK ELK4 PFKFB2 YOD1 ENSG00000203709 G0S2 C1orf74 UTP25 SLC30A1 NEK2 NEK2-DT PPP2R5A LINC02608 PACC1 FLVCR1
FLVCR1-DT RRP15 TGFB2 ENSG00000232480 EPRS1 MIA3 DEGS1 EPHX1 LINC01703 PARP1 SNAP47 JMJD4 LOC105373289 C1orf35 TRIM11 AL139288.1 RNA5S17 CCSAP PGBD5 LOC124904544 COA6 COA6-AS1 TARBP1 IRF2BP2 GNG4
LGALS8 LGALS8-AS1 MTR SDCCAG8 CEP170 ZBTB18 ENSG00000289055 DESI2 COX20 BX323046.2 SMYD3 AHCTF1 ZNF496 ZNF496-DT ENSG00000289728 ZNF692 ZNF692-DT ZMYND11 GTPBP4 AL359878.1 ASB13 TASOR2 FBH1 ANKRD16 IL15RA
RBM17 PFKFB3 PFKFB3-AS1 MCM10 PHYH PRPF18 RPP38 RPP38-DT NMT2 HACD1 ARL5B LINC02643 MIR1915 MLLT10 COMMD3 COMMD3-BMI1 BMI1 OTUD1 AL512603.2 MPP7 ENSG00000282996 WAC ENSG00000254635 AL590068.1 AL359546.1
KIF5B ZNF248 ENSG00000236514 ZNF33A ZNF487 ZNF239 ZNF32 ARHGAP22 ERCC6 OGDHL SGMS1 ENSG00000226200 ADO JMJD1C JMJD1C-AS1 REEP3 HERC4 ATOH7 TACR2 PPA1 PCBD1 ASCC1 ANAPC16 DDIT4 DDIT4-AS1
MCU P4HA1 ANXA7 CHCHD1 ENSG00000288823 VCL VDAC2 ZNF503 ZNF503-AS2 RPS24 ZCCHC24 MAT1A GHITM AL603756.1 BMPR1A AC067750.1 IFIT3 PPP1R3C BTAF1 CPEB3 HHEX EXOC6 RBP4 TBC1D12 TCTN3
CC2D2B LCOR FRAT2 ENSG00000225850 ZDHHC16 EXOSC1 PI4K2A ZFYVE27 COX15 CUTC ENSG00000285932 ENSG00000231188 SCD OLMALINC ENSG00000289301 NDUFB8 ENSG00000255339 SLF2 AL138762.1 LZTS2 NPM3 ARMH3 HPS6 LDB1 C10orf95-AS1
ENSG00000272933 CNNM2 LOC107984265 PDCD11 ATP5MK STN1 SLK ENSG00000289744 LOC102724351 XPNPEP1 SMNDC1 CCDC186 MIR2110 PDZD8 EIF3A ENSG00000289126 SFXN4 BAG3 INPP5F PSTK IKZF5 ACADSB BUB3 OAT INPP5A
MTG1 RASSF7 LMNTD2 DEAF1 RPLP2 DUSP8 KRTAP5-AS1 ASCL2 ZNF195 NUP98 PGAP2 STIM1 STIM1-AS1 MIR4687 SMPD1 TRIM3 RRP8 ILK AC091564.2 TAF10 PPFIBP2 SYT9-AS1 TMEM41B ENSG00000289518 ADM
RNU6ATAC33P CTR9 EIF4G2 LOC101928053 SERGEF TMEM86A E2F8 ARL14EP ARL14EP-DT ELP4 IMMP1L DEPDC7 HIPK3 CAPRIN1 LOC101929918 COMMD9 ACCS ALX4 CD82 LINC02716 SLC35C1 CHRM4 ATG13 HARBI1 ZNF408
ARHGAP1 CKAP5 LRP4-AS1 SLC39A13 SLC39A13-AS1 PSMC3 FNBP4 CNOT12 AP000781.1 CLP1 DTX4 ENSG00000255139 OSBP STX3 VPS37C TMEM258 FEN1 MIR611 FADS2 FADS1 FADS3 LINC02733 INCENP AP002793.1 B3GAT3
GANAB UBXN1 TAF6L AP001160.2 RTN3 SPINDOC STIP1 ENSG00000289486 TRPT1 NUDT22 SF1 ENSG00000269038 MEN1 EHD1 ATG2A SAC3D1 CDCA5 ZFPL1 CDC42EP2 TIGD3 ENSG00000289231 FRMD8 SCYL1 ZNRD2 ENSG00000260233
CFL1 CCDC85B MRPL11 CTSF RBM4 RBM4B LRFN4 RHOD AP001885.2 CORO1B TMEM134 NDUFV1 NDUFV1-DT NUDT8 UNC93B1 IGHMBP2 MRPL21 DHCR7 DHCR7-DT PDE2A PDE2A-AS1 ARAP1 STARD10 FCHSD2 ARHGEF17
RAB6A AP002770.1 MRPL48 ENSG00000255136 ARRB1 THAP12 GVQW3 AP003119.3 PAK1 AP003680.1 CCDC90B ENSG00000255234 DLG2 TMEM126B CCDC83 ENSG00000279742 SLC36A4 CEP295 FUT4 BIRC3 TMEM123-DT DYNC2H1 ACAT1 AP002433.1 ENSG00000289465
FDX1 CFAP68 FDXACB1 ENSG00000258529 DIXDC1 TTC12 TTC12-DT REXO2 ENSG00000235910 PCSK7 RNF214 CEP164 AP000892.1 KMT2A AP001267.2 VPS11 LOC124902769 H2AX HINFP CBL GRIK4 SC5D GRAMD1B CHEK1 ENSG00000288907
CDON RPUSD4 SIRAL1 ST3GAL4 NFRKB ZBTB44-DT ZBTB44 VPS26B NCAPD3 WNK1 RAD52 ERC1 AC004803.1 FKBP4 ENSG00000256030 FOXM1 RHNO1 TEAD4 TAPBPL CD27-AS1 NOP2 ZNF384 ENSG00000289303 MLF2 NECAP1
ENSG00000279865 MAGOHB ETV6 BORCS5 LOH12CR2 APOLD1 H4C16 EPS8 STRAP DERA AEBP2 LDHB ENSG00000285854 ETNK1 ETNK1-DT BCAT1 INTS13 FGFR1OP2 TM7SF3 CCDC91 AC022364.1 DNM1L GXYLT1 YAF2 PPHLN1
TMEM117 SCAF11 ENSG00000289046 AMIGO2 RAPGEF3 SLC48A1 TMEM106C ENSG00000279840 CCNT1 WNT1 RHEBL1 ENSG00000258017 TUBA1C ENSG00000258101 SMARCD1 LIMA1 ATF1 SLC11A2 POU6F1 PCBP2 TARBP2 AC023509.3 CD63 CD63-AS1 ZC3H10
MYL6B MYL6 MYL6B-AS1 CS ENSG00000257303 TIMELESS SHMT2 AC137834.2 COXFA4L2 INHBE GLI1 METTL1 EEF1AKMT3 ENSG00000257921 CTDSP2 LRIG3 LRIG3-DT MIRLET7I LINC01465 MIRLET7IHG AC048341.2 SRGAP1 KICS2 ENSG00000243024 TBK1
AC135279.4 DYRK2 SLC35E3 MDM2 RAB3IP-DT ZFC3H1 FAABTP NAP1L1 ENSG00000258048 EEA1 UBE2N CEP83 CEP83-DT NR2C1 LTA4H SLC25A3 APAF1 IKBIP NT5DC3 ENSG00000257327 NOPCHAP1 TMEM263 TMEM263-DT PWP1 PRDM4
SELPLG SSH1 MVK MMAB FAM222A TCHP GIT2 ATP2A2 ANAPC7 GPN3 FAM216A PPTC7 PPP1CC RBM19 MED13L FBXW8 FBXO21 PEBP1 BICDL1 RAB35 RAB35-AS1 PLA2G1B COQ5 C12orf43 P2RX4
RNF34 KDM2B ORAI1 TMEM120B B3GNT4 DIABLO LOC128125816 VPS33A ENSG00000256861 VPS37B OGFOD2 ABCB9 ENSG00000256028 PITPNM2 MPHOSPH9 MTRFR KMT5A RILPL1 DDX55 GTF2H3 EIF2B1 NOC4L DDX51 GOLGA3 GJA3
IFT88 LOC105370103 IL17D AL161772.1 XPO4 LATS2 FGF9 ENSG00000289860 TNFRSF19 NUP58 AL590787.1 RNF6 AL138966.2 USP12 ENSG00000230641 GTF3A PAN3 UBL3 ENSG00000289302 HMGB1 BRCA2 ZAR1L STARD13 AL627232.1 CCDC169
CCDC169-SOHLH2 SPART-AS1 SPART ALG5 KBTBD7 MTRF1 VWA8 VWA8-AS1 DGKH TPT1 ENSG00000170919 COG3 ESD SUCLA2 NUDT15 RB1 RB1-DT SETDB2 ENSG00000176124 ENSG00000275559 ENSG00000276089 RNASEH2B ENSG00000233672 WDFY2 NEK3
ENSG00000290856 TDRD3 BORA MZT1 FBXL3 MYCBP2-AS1 MYCBP2 LOC127898562 NDFIP2 NDFIP2-AS1 MIR17HG IPO5 ENSG00000285448 GGACT BIVM POGLUT2 BIVM-ERCC5 PRECSIT TUBGCP3 ATP11A ENSG00000274922 PCID2 CUL4A OSGEP APEX1
ENSG00000259003 ENSG00000259054 DAD1 OXA1L OXA1L-DT ENSG00000280129 C14orf93 CDH24 HOMEZ PABPN1 DCAF11 RABGGTA AL096870.6 AL096870.8 SDR39U1 ENSG00000258744 G2E3 RNU6-7 AL161665.2 RNU6-8 BAZ1A-AS1 ENSG00000151327 INSM2 KLHL28 TOGARAM1
PRPF39 PRPF39-DT MIS18BP1 RPS29 RN7SL1 KLHDC2 RN7SL2 AL627171.1 ENSG00000282885 ARF6 ENSG00000214900 L2HGDH DMAC2L MAP4K5 ATL1 ERO1A GNPNAT1 GNPNAT1-DT DDHD1 DDHD1-DT BMP4 MAPK1IP1L ATG14 KTN1 KTN1-AS1
SNAPC1 MTHFD1 ENSG00000234911 ZBTB25 ZBTB1 FNTB GPHN PALS1 ARG2 ZFYVE26 ENSG00000258623 ACTN1-DT SUSD6 SRSF5 LINC02274 PTGR2 ENSG00000258653 MLH3 ACYP1 ZC2HC1C FLVCR2 POMT2 GSTZ1 ADCK1 SEL1L
ZC3H14 FOXN3 FOXN3-AS1 TDP1 ENSG00000287663 ATXN3 LYSET MOAP1 ENSG00000259066 BTBD7 UNC79 OTUB2 DDX24 IFI27L1 SYNE3 SYNE3-AS1 GLRX5 SNHG10 ATG2B GSKIP PAPOLA ENSG00000260806 EVL YY1 ENSG00000258982
WARS1 WDR25 PPP2R5C ENSG00000289049 AL118558.3 ENSG00000289482 DYNC1H1 ANKRD9 RCOR1 PPP1R13B PPP1R13B-DT AL132712.1 ATP5MJ MIR4710 AL583722.2 ZBTB42 GPR132 ENSG00000279495 MTA1 MTA1-DT UBE3A NSMCE3 MTMR10 ENSG00000259720 LINC02352
